Compound: scopolamine butylbromide
Species: Homo sapiens
Database: DrugCentral

Targets (4):
- CHRM1 (cholinergic receptor muscarinic 1): gpcr
- CHRM2 (cholinergic receptor muscarinic 2): gpcr
- CHRM3 (cholinergic receptor muscarinic 3): gpcr
- CHRM4 (cholinergic receptor muscarinic 4): gpcr
